Organism: Homo sapiens
Source: Harmonizome dataset GO Cellular Component Annotations 2015
Set type: cellular component

Genes (9):
- VPS37B (VPS37B subunit of ESCRT-I)
- TSG101 (tumor susceptibility 101)
- VPS28 (VPS28 subunit of ESCRT-I)
- VPS37A (VPS37A subunit of ESCRT-I)
- VPS37D (VPS37D subunit of ESCRT-I)
- VPS37C (VPS37C subunit of ESCRT-I)
- MVB12A (multivesicular body subunit 12A)
- UBAP1 (ubiquitin associated protein 1)
- MVB12B (multivesicular body subunit 12B)

Gene list: escrt i complex
An endosomal sorting complex required for transport. It consists of the class E vacuolar protein sorting (Vps) proteins and interacts with ubiquitinated cargoes. (Gene Ontology, GO_0000813)
Link: http://amigo.geneontology.org/amigo/term/GO:0000813
